Gene list: TG(14:0/20:2n6/20:1(11Z))
Species: Homo sapiens
Database: Harmonizome dataset HMDB Metabolites of Enzymes
Link: http://www.hmdb.ca/metabolites/HMDB42582
Set type: metabolite
Association: protein-metabolite associations by manual literature curation
Measurement: association by literature curation

Genes (34):
- APOA1 (apolipoprotein A1)
- APOA4 (apolipoprotein A4)
- APOA5 (apolipoprotein A5)
- APOB (apolipoprotein B)
- APOC3 (apolipoprotein C3)
- APOE (apolipoprotein E)
- CD36 (CD36 molecule (CD36 blood group))
- CEL (carboxyl ester lipase)
- CES1 (carboxylesterase 1)
- CETP (cholesteryl ester transfer protein)
- CPT1A (carnitine palmitoyltransferase 1A)
- CPT1B (carnitine palmitoyltransferase 1B)
- CPT2 (carnitine palmitoyltransferase 2)
- DGAT1 (diacylglycerol O-acyltransferase 1)
- DGAT2 (diacylglycerol O-acyltransferase 2)
- LIPA (lipase A, lysosomal acid type)
- LIPC (lipase C, hepatic type)
- LIPE (lipase E, hormone sensitive type)
- LIPF (lipase F, gastric type)
- LIPG (lipase G, endothelial type)
- LPL (lipoprotein lipase)
- MGLL (monoglyceride lipase)
- MOGAT1 (monoacylglycerol O-acyltransferase 1)
- MOGAT2 (monoacylglycerol O-acyltransferase 2)
- MOGAT3 (monoacylglycerol O-acyltransferase 3)
- MTTP (microsomal triglyceride transfer protein)
- P4HB (prolyl 4-hydroxylase subunit beta)
- PLB1 (phospholipase B1)
- PNLIP (pancreatic lipase)
- PNLIPRP1 (pancreatic lipase related protein 1)
- PNLIPRP2 (pancreatic lipase related protein 2 (gene/pseudogene))
- PNPLA3 (patatin like domain 3, 1-acylglycerol-3-phosphate O-acyltransferase)
- PNPLA4 (patatin like domain 4, phospholipase and triacylglycerol lipase)
- SLC27A1 (solute carrier family 27 member 1)
